dopamine metabolic process
Mus musculus, Gene Ontology annotations

The chemical reactions and pathways involving dopamine, a catecholamine neurotransmitter and a metabolic precursor of noradrenaline and adrenaline.

Identifier: GO:0042417
Synonyms: dopamine metabolism
Parent terms: is a catecholamine metabolic process
Child terms with annotated genes: dopamine biosynthetic process (12); dopamine catabolic process (6)
Aspect: biological process
Evidence codes: IBA biological aspect of ancestor; IDA direct assay; IEA electronic annotation; IGI genetic interaction; IMP mutant phenotype; ISO sequence orthology; ISS sequence or structural similarity

Genes annotated directly (19):
- Gnat2 (G protein subunit alpha transducin 2): acts upstream of or within, IMP PMID:32049342
- Tomt (transmembrane O-methyltransferase): involved in, IBA
- Nr4a2 (nuclear receptor subfamily 4, group A, member 2): acts upstream of or within, IMP (occurs in brain) PMID:12385813
- Comt (catechol-O-methyltransferase): acts upstream of or within, IMP PMID:11849292; IMP PMID:17881525; IMP PMID:19770404; IMP PMID:22169008; 4 more | involved in, IBA
- Sncaip (synuclein, alpha interacting protein (synphilin)): acts upstream of or within, ISO | involved in, ISS
- Sncb (synuclein, beta): acts upstream of or within, IGI with Snca (occurs in corpus striatum) PMID:15465911 | involved in, IEA
- Mdga1 (MAM domain containing glycosylphosphatidylinositol anchor 1): acts upstream of or within, IMP PMID:31812551
- Myo5a (myosin VA): involved in, ISO
- Spr (sepiapterin reductase): acts upstream of or within, IMP (occurs in cerebellum) PMID:16532389; IMP (occurs in caudate-putamen) PMID:16532389
- Grin2a (glutamate receptor, ionotropic, NMDA2A (epsilon 1)): acts upstream of or within, IMP PMID:11160454
- Prkn (parkin RBR E3 ubiquitin protein ligase): acts upstream of or within, IMP (occurs in diencephalon) PMID:12915482; IMP (occurs in corpus striatum) PMID:12915482; IMP (occurs in brainstem) PMID:12915482
- Drd2 (dopamine receptor D2): acts upstream of or within, IMP (occurs in corpus striatum) PMID:7925842
- Cyp2d22 (cytochrome P450, family 2, subfamily d, polypeptide 22): involved in, ISO
- Atp7a (ATPase, copper transporting, alpha polypeptide): acts upstream of or within, IMP (occurs in hypothalamus) PMID:1752214; IMP (occurs in thalamus) PMID:1752214; IMP (occurs in cingulate cortex) PMID:1752214; IMP (occurs in diencephalon) PMID:8174230; 2 more
- Hprt1 (hypoxanthine phosphoribosyltransferase 1): acts upstream of or within, IMP (occurs in caudate-putamen) PMID:1432691; IMP (occurs in caudate-putamen) PMID:7509865; IMP (occurs in dopaminergic neuron; occurs in caudate-putamen) PMID:9886073
- Slc1a1 (solute carrier family 1 (neuronal/epithelial high affinity glutamate transporter, system Xag), member 1): involved in, IMP PMID:28507136
- Ndufs4 (NADH:ubiquinone oxidoreductase core subunit S4): acts upstream of or within, IMP PMID:28327638
- Snca (synuclein, alpha): acts upstream of or within, IGI with Sncb (occurs in corpus striatum) PMID:15465911 | involved in, IEA
- Npr1 (natriuretic peptide receptor 1): involved in, ISO; IEA

Further genes annotated to more specific terms (13):
Agtr1a, Agtr2, Aldh2, Dao, Dbh, Ddc, Gch1, Gpr37, Maoa, Slc6a3, Sult1a1, Tgfb2, Th
